Organism: Homo sapiens
Source: DisGeNET, all sources
Class: Neoplastic Process

Score 0.3 or more (11):
AR, GSTP1, PTEN, CDKN1B, PIM1, DNMT1, CDH1, ESR1, ESR2, MT2A, TOP2B

Score 0.1 to 0.3 (2):
TP63, TP53

Score below 0.1, mostly text-mined (217):
ERG, AKT1, ANXA2, KLK3, ETV1, MYC, TMPRSS2, AMACR, FOXP3, PTOV1, ANXA1, FAS, ARRB2, BMI1, DPT, DUSP1, EGFR, ERBB2, IGF1, IGF2, IGFBP3, TACSTD2, MMP14, NME1, PIK3CB,
PIN1, PLAU, PTGS2, TIMP1, EZR, TNFRSF25, ZBED1, AKAP12, AGR2, ELL2, TRAM1, HPGDS, SENP1, EAF2, OR51E2, AGER, ALOX12, ALOX15, ANG, APRT, AREG, ATF3, CCND1, BCL2, CEACAM1,
BMX, TSPO, CAV1, ENTPD5, CDKN2A, CEACAM5, CHKA, CLU, CLDN3, CST3, CTNNB1, CTSK, CTSZ, EPOR, ERBB3, F2RL2, FASN, FGF10, FLT1, FYN, GRN, GSTA1, HDAC1, HGF, HIC1,
HIF1A, HMOX1, FOXA1, HSP90AA1, IFI27, IGFBP2, IGFBP5, INSL3, KRT8, KRT14, KRT19, LMNA, SMAD2, MAN2C1, MCM7, MET, MFAP1, MGMT, MKI67, MME, MMP1, MMP2, MMP7, MMP9, MRC1,
MT-CO2, MYO1C, MYO1E, DRG1, NEFL, OPRD1, SERPINA5, ENPP1, PIK3CA, PIK3CD, PIK3CG, PIN4, PITX2, PLAG1, PLAUR, PLK1, PMS1, PMS2, PNN, PROS1, PSMD9, PTK2, PTMA, QSOX1, MOK,
RAP1GDS1, RARB, RELA, RXRA, S100A1, S100A8, S100A9, S100B, SET, SGK1, SOX9, SPP1, STAT6, AURKA, SYT1, TERF1, TGFB2, TIMP4, TLR5, NR2C2, SCGB1A1, VEGFA, VIM, WNT10B, PCAP,
PSCA, SRPX, RECK, SLC43A1, CBX4, DYNLL1, IRS2, MTA1, KLF4, LONP1, CYP7B1, GDF15, NPEPPS, KLK4, CLCA2, MICAL2, KDM4A, TRAP1, NDRG1, HOXB13, CIB1, ZNRD2, OLFM4, DCTN6, IQGAP2,
GLIPR1, PDZD2, SIRT1, ABCA5, TSPAN13, AGO2, TNRC6A, SETD2, PSAT1, PCA3, TMED7, VTA1, SMOX, TRPM4, LGR4, KLK15, PARD3, MMP26, RALGAPA2, MIB1, ELAC2, COP1, GORASP1, WNK1, EAF1,
SAT2, TWIST2, OR51E1, CREB3L4, ALKBH3, IL27, TICAM2, MIR146A, MIR32, PCOTH, KRT8P3, TMED7-TICAM2, PCAT1, PRNCR1, PERCC1, MTCO2P12, H3P23

Disease: Prostatic Intraepithelial Neoplasias
UMLS: C0282612
